Organism: Arabidopsis thaliana
Source: Gene Ontology annotations
Aspect: biological process
Evidence codes: IEA electronic annotation; IMP mutant phenotype

Genes annotated directly (3):
- AT2G21045 (Rhodanese/Cell cycle control phosphatase superfamily protein): acts upstream of or within, IMP PMID:25464340
- CAD1: involved in, IEA
- ABCC1 (multidrug resistance-associated protein 1): involved in, IEA

GO term: detoxification of arsenic-containing substance
Any process that reduces or removes the toxicity of compounds containing arsenic, including arsenates, arsenites, and arsenides. These include transport of such compounds away from sensitive areas and to compartments or complexes whose purpose is sequestration of arsenic or arsenic-containing compounds.
Identifier: GO:0071722
Synonyms: detoxification of arsenic
Parent terms: is a detoxification; part of response to arsenic-containing substance
